Factor: SIRT1 (sirtuin 1) (part 1 of 4)
Species: Homo sapiens
Database: GTRD 20.06
Method: at least one ChIP-seq meta-cluster of the factor in the promoter, -1000 to +100 bp from the transcription start site

Bound genes (9575):
MICALL1, TRMT44, LINC01582, ENSG00000267280, PIGG, KRT6B, TLDC2, CTU2, AL589684.1, YPEL1, CEROX1, RB1-DT, SUCLG1, KRT19, ANKS1B, GRIK4, ERCC6, CEMIP, SMOC1, PKDCC, ENSG00000257390, REC8, HNRNPH1P1, MAFF, DMC1,
KLK10, COQ4, CTU1, ASAP1, SLC22A15, DNAJB6, CLN3, DNAAF1, MIR218-2, CXXC4, ADAP1, HIGD2A, ELOF1, ENSG00000225857, SLITRK4, GRK2, ENSG00000255147, BRD2, GFI1, MGAT3, SUPT6H, AC003070.1, LTA, ENSG00000227543, C21orf58,
DAPK3, MBOAT1, EEIG1, VEZF1, ZSCAN18, ENSG00000229999, IGLV2-18, ADISSP, SNORD116-21, MAN1C1, LRRC23, AL592211.1, BCL3, NECAP1, CCDC136, MYO1B, AC006027.1, THY1, FCRL2, LINC00494, ENSG00000261487, LINC01140, RGS9, NACAD, VXN,
APOL1, FGF21, STAP2, AC018653.3, LRRC27, ZFP14, VAT1, LOC124902815, ENSG00000279861, LARGE-AS1, CDH13-AS2, ENSG00000279593, AC111170.2, CCIN, DUOX1, ETFB, DNAAF5, AC010531.7, BMP1, GDF15, RPS13, ENSG00000273066, DPP3, MIR221, HHIPL1,
EXOC2, SNORD115-11, PACS1, RAVER1, FLVCR2, RNU6-545P, SUGP1, SAA2-SAA4, NKX2-2, ENSG00000280412, NEDD8, DTNB, LDB2, SLC7A15P, UGDH, RELL1, ENSG00000179994, MSH6, ERI3, DZIP1L, SLC13A5, STAG3, ENSG00000236136, CDC20-DT, CLCN7,
ENSG00000229921, ZNF284, CELA3B, NEMP1, ENSG00000196593, CCDC124, SORCS3, COL12A1, STRIP1, TMC4, Z98885.3, ENSG00000280247, MIR3154, DUS1L, ZNF446, PTDSS2, R3HDM4, C9orf57, TMEM59L, TARS2, ENSG00000254427, CCDC80, CENPM, ENSG00000280332, DLEU1-AS1,
ENSG00000242242, CCNJL, CACNG5, PAEP, PLCD4, G6PD, FAM107B, ZNF16, EXT1, SLC3A2, MCRS1, NEK8, RPL3, EPHA10, SEPTIN3, ENSG00000253841, HAGHL, RNF112, MTND4LP21, MPV17, ENSG00000273171, CYP4F8, AC010320.1, CAPG, RBFOX3,
CFAP69, GFI1B, SMARCA4, AC092447.4, ENSG00000232259, DPAGT1, LDB1, SHISA9, FLT4, ADCY2, VSX1, ENSG00000270762, GAS5, MTCYBP22, AC007406.1, MYO1E, AL669970.1, MPZ, RNU1-132P, ENSG00000198454, EP300, NCR2, SLC9A5, DIABLO, AC127024.2,
P2RY6, MIR4711, ENSG00000267322, OSER1-DT, RPL17P15, RIPOR1, RN7SKP29, SERPINH1, ZSCAN31, ZNF274, SH3KBP1, ATP2A2, ZNF585B, ATG4C, AL033381.2, MIR3659, CCN1, SMAP2, IGFBP6, AC027601.3, BFSP1, ENSG00000280200, SAMD3, RBM33-DT, SOX15,
HS3ST3A1, PRSS51, ENSG00000130703, SLPI, TSTD1, LOC100421165, TMEM62, C8orf34-AS1, AC069213.1, CRYBG2, AL122125.1, AL021707.3, SLC9D1, RNF13, PAX8, ARID1B, SPARC, ENSG00000274520, SPATA3-AS1, NAIF1, ENSG00000258718, PURA, HMBOX1, SLC12A8, ZNF841,
SP110, RTEL1, LGALS9, ACOXL, DENND2B, CCZ1P1, ENSG00000277599, PAK5, MYCBP2, NHERF1, SMOX, CYP2A7, CYSTM1, CDH1, CATSPERZ, ZNF829, DENND5B, HSD17B3, LOC101927093, TNFAIP2, LETM1, TBC1D3P7, ENSG00000269667, ENSG00000263963, CTSW,
ENSG00000260702, AC027682.3, RPL21P2, AC112484.3, EPS15-AS1, EXO5, ENSG00000226520, SLC23A2, ENSG00000267737, TAOK2, PLCD3, AC008622.2, CSRNP1, NDUFB3, RNU1-114P, MIR365BHG, ADAD2-AS1, DBNL, RABEP2, CDK10, AC005785.1, SERINC2, BLVRB, DCST1, MIR1227,
ZNF709, EPHB2, PCGF2, CCDC51, SIRAL1, AL031658.2, ENSG00000152926, LOC124900372, NUDT13, MEIS1-AS2, AKAP2, GPAA1, ENSG00000225864, SECISBP2L, HGS, CEACAM1, METTL1, ENSG00000215067, MEST, MIR139, PRRX1, SLC6A8, RNA5SP97, ENSG00000215881, RPS21,
NTF3, PRR5L, AC120114.2, RSPO2, ZNF621, ENSG00000264914, FASN, COL18A1, ENSG00000272195, CERS4, GALNT17, AC015813.4, ALX1, LAMB2, SNX25, RUSC2, RN7SKP252, PPM1M, ENSG00000280160, PRKAG2, ZNF140, EFHC1, DCAF15, AP003064.2, EVI5L,
ENSG00000259635, CRMP1, PAQR3, UBE2Q1, ADAM1B, CCDC181, AC098934.4, AC009803.2, CFAP65, CGREF1, P2RX6, PAK3, FOXP1, AL021878.2, AC009542.1, RPL7AP63, PEMT, AL136418.1, HPCA, SPN, NME2P2, ASTN2, ENSG00000229782, KIAA1328, AC006205.1,
AL008638.1, PDCD2L, CLDN7, ZRSR2, RPL7AP33, UNC13A, ZFAND2A, ST6GALNAC6-1, ENSG00000233933, MIR3163, STX16, STK4-DT, RAB11FIP3, ENSG00000277828, ADGRB2, SHMT2, COL20A1, DCTN1, CDH4-AS2, RFPL3, ECH1, APP-DT, FHOD3, TAGLN3, ENSG00000253227,
LOC124904701, ODF2L, TOP3B, ENSG00000228982, PASK, PATJ, FGF6, ALAD, IGFL1P2, C1QTNF2, ENSG00000269403, PRDM15, MMACHC, MIR4648, SLC16A13, LOC100288803, LDLRAD4, LDHA, EEF1D, CARMIL3, ENSG00000253669, ENSG00000272139, ENSG00000272476, LINC01278, WFDC9,
PIGT, DBH, AP1B1P1, WBP2NL, ZNF791, PLIN3, ENSG00000188086, ENSG00000271214, PLEKHB1, TMEM91, BATF2, TMTC3, ZNF503-AS1, DNAH9, KIF7, RSPH14, RAB13, ENSG00000270299, TRIM52, AC009283.1, TRIQK, ZNF384, ITGB2, RPL23AP79, ENSG00000272911,
MUCL3, TGFBR3L, AGTRAP, SCARB1, AC079210.1, AC093821.1, ZNF48, SCRIB, TRIM10, BRPF1, DNAI1, SAA2, MISP, ENSG00000235333, RGS8, AOC1, ENSG00000225022, DRC9, ELF4, HOXA2, ENSG00000280288, RASSF4, MIR1228, PRRG3, ENSG00000279093,
AC092807.3, SNX11, CHN2, DCPH1, PDCD1, POLB, PLB1, ENSG00000255992, LRP5, ZBTB3, ANO2, MIR106B, TPSAB1, ALDH1A2, IER2, ZSCAN29, RNPS1, ENSG00000250105, AC087521.1, MORF4L1, PIGR, TEP1, TCP11L1, ENSG00000237264, AL606491.1,
SUPT20HL2, RAC2, LINC01750, ENSG00000280211, ENSG00000133475, LINC01474, CCDC102B, KRABD3, ENSG00000224459, CSF2RBP1, MST1L, AC083862.2, VPS11, PLTP, DHX37, CUEDC1, LINC00567, TMEM9, ZNF630, AP3S2, SLC12A7, ZBTB20-AS1, FHL1, EEF1A2, SNORD116-16,
ENSG00000271340, MEIS2, LPP, HNRNPD, MYH6, ZBTB16, GVQW3, SYCE1L, BFAR, CDNF, AL807752.3, CLEC11A, DLX3, ADAM15, AMOTL2, DSG1-AS1, PHF7, ANAPC2, DDX49, ENSG00000279756, AL590133.1, KLF6, ENSG00000254706, RAB3IL1, DHRS2,
KRT7, SKIDA1, LHX5, SHKBP1, AC069437.1, ENSG00000279933, MLPH, COL4A2, LINC02725, AC000068.3, MTCO3P22, TCEA2, AC005845.1, RN7SL12P, ACKR1, ENSG00000237854, PJA1, ADIRF, ABCF3, RNA5SP379, ENSG00000205716, DNAJA4, ENSG00000267422, STARD6, SPINT2,
CD3D, ENSG00000229744, STAG2, ENSG00000235672, SLC7A8, AXIN2, HELT, MIR4252, ARHGEF18, NR4A3, ENSG00000253348, ENSG00000204791, GOPC, TRAF4, AP001020.3, KRTAP9-8, TFIP11-DT, THUMPD3-AS1, LINC02541, FMNL3, TIGIT, HRH3, SIGMAR1, ENSG00000279090, TMEM63A,
DRG2, AVIL, NAGPA-AS1, CU104787.1, ZNF74, HSPA8, AC092807.2, LOC102723544, CREM, TRAC, RN7SL403P, TBCD, AL139412.1, CHMP2A, PIMREG, INF2, CATSPERG, ENSG00000269961, ENSG00000254791, ENSG00000274154, RRP7A, SENP3, CD177, ENSG00000229473, SSR2,
SYT6, PLEKHN1, ENSG00000256943, ENSG00000279842, RPL7L1P16, LGMN, RNA5SP131, RDM1P5, RNU4-50P, NFIC, EVC, RPS15AP19, BDNF, AATF, RNA5SP484, HAPLN4, PISD, LOC101927188, AC135048.2, ENSG00000243705, DCAF7, BMP3, PCOLCE, DIRAS3, ENSG00000229068,
TSSC4, BATF, BAZ2B, SERPINE2, SLC6A11, SYNE3, LOC124904710, CELA3A, GRHPR, MIR7-3HG, ENSG00000273933, AJAP1, KCNIP1, QRFP, AC006013.1, USP29, DHRS1, USP54, ORAI2, SLC25A44, AP000640.1, IL10, BASP1, ENSG00000279311, NEK3,
UPK1B, AL020996.1, ENSG00000256982, TGIF2, CSHL1, SAMD15, BHLHE41, PRRT2, ZNF610, CCT8, ENSG00000264589, SLC39A12-AS1, MFSD2A, COPS5, AC148476.1, ENSG00000273485, AL031186.1, AC068134.2, AC243312.1, AC027290.1, GRB7, ENSG00000282933, ENSG00000260778, ZNF594-DT, AC010551.1,
SLCO2B1, LOC101928733, LINC00937, AL358779.1, CSK, MIR135B, TOMM20P3, ASIC4, TSPOAP1, CRTC3, GRIN3B, HAMP, LMAN2, TAF6L, FAM30A, PRCC, CAMKK1, USP32, RNU1-103P, CIRBP, UNC5B-AS1, KCNN3, EMC8, MDM2, LINC01531,
MATN1-AS1, LSP1, SLC7A1, SAP30BP, B3GNT3, PRDM10, MARCHF9, GATA3, AC010335.1, CLMP, FLYWCH2, ALOX15, TNN, CAVIN2, WDHD1, AC018730.1, NEDD4, LOC105374088, AL353593.1, SLC61A1, ZNF71, CATSPERE, SH3PXD2B, CYP2B7P, FXYD3,
SSUH2, SON, TOR1A, FBXL18, MPRIP, LOC105371430, ENSG00000176882, ENSG00000275559, GSDME, OR1N2, OMP, ENSG00000217330, FBXO24, HLA-DMA, PACSIN2, AC004917.1, PLXNA4, GAK, MIR4757, UVSSA, MIR6784, ESCO1, LOC100422263, MTND6P3, ZNF24,
SPIRE1, SYT9, ABCA2, STIM1, MTMR1, NELL1, KLK1, SUPT5H, OPLAH, PLXNA3, CAPN12, CDK9, SIM2, LOC105374768, SULT1C2, ENSG00000260776, MACROD1, ENSG00000264148, POFUT2, LINC01098, LOC124900239, AL731571.1, SLC38A5, ENSG00000259788, EMID1,
PKN3, ILF3, ATAD3C, AL354984.2, ADCK1, USF1, PPP5C, KRT17, PELATON, LINC00592, ENSG00000258999, RNU7-181P, ENSG00000274259, EML2, FKBP1B, FAM133A, AKT1S1, NUDT22, FADS1, MFSD12, MED10, DMRTC2, TRMT112, LOC107984851, AC017104.1,
ENSG00000235186, AL359851.1, DHCR7, LINC01471, FAM229A, SLC26A6, DUSP9, PLAAT4, ATP10B, FAM110A, HDGF, ENSG00000256073, PPP2CA, ARL10, AC011396.1, MAP3K19, LOC100421028, TRIM2, MIB2, FAM86FP, OPRK1, CIMAP3, EXTL3, OPN3, ENSG00000273088,
SRGAP3, CUL3, NOC4L, MAVS, RPL21P18, RAB5B, CSF2RA, RNU6-454P, PLK5, HLA-F, MUC20, LINC00847, ARHGAP36, NLRP1, ZNF598, JUNB, SNORA77B, SLC25A29, SLC18A1, AP001189.3, HDHD3, GATAD2B, FARP1, H4C16, AL031705.1,
CD1C, ARHGEF3, GBA1, KCNAB2, ENSG00000232249, RN7SL260P, DENND1C, HJURP, MON1B, ZCWPW1, ENSG00000254774, ENSG00000272617, KMT2D, RMND1, CEACAM16-AS1, PRX, PDYN, ENSG00000137843, TMEM45A, OR51H1, ENSG00000227036, ZNF776, HAT1, HMGN1P6, CC2D1A,
BRI3, CCDC87, ENSG00000274500, LBH, CDK5R1, UBBP4, LPIN1, C2orf92, ENSG00000253455, AC021739.2, LINC02809, ALDH6A1, RNA5SP333, ENSG00000271664, ENSG00000275157, CHFR, AC112503.1, ENSG00000227604, ENSG00000234724, C1QTNF1, RNH1, PTPRN, ZNF251, D2HGDH, ENSG00000269038,
PIK3C2B, UHMK1, RPS6KA2, SLIT2, SMC5, PIK3CA, RARA, LINC01716, RGL3, COQ10A, PGLYRP2, ENSG00000271192, PRAG1, AC138761.1, FKRP, RNU6-106P, STAC, RPL37AP9, ENSG00000259404, TMEM11, TMEM40, MIR4281, COX6B2, AC006372.2, TNFRSF25,
ENO3, GSTM2, ENSG00000254313, ENSG00000279044, CCNL1, ZNF697, LINC00442, GARIN6, LOC101929297, ENSG00000215440, HTATIP2, ACVR1, ITPA, SEBOX, CPLANE1, PCYOX1L, ENSG00000273796, PYY2, HEXIM2-AS2, AADAT, ENSG00000224311, ENSG00000237298, RN7SKP260, TGM2, ZNF385A,
GCHFR, PSMD11, PTN, SRC, PPP1R37, MIR196A1, ARFGEF2, NEURL4, SYT2, MYOM2, FXYD5, ENSG00000248996, EEF1A1P23, FOLR1, ENSG00000235237, SNX32, SSH1, CNPY2, LOC112268198, MSH5, Y_RNA, ENSG00000266899, PPP1R27, LOC124906280, OGFOD1,
SHANK1, ZNF700, ANTXRL, POFUT1, ENSG00000238755, HR, DNMT1, TRAM2-AS1, ENSG00000272455, C13orf46, KCND3-AS1, NDUFAF5, PDP1, ENSG00000255236, ENSG00000258793, BTBD7P2, AL356652.1, SUPT16H, LIMS1, DNPEP, MICAL1, MIR183, DNTTIP1, RBAKDN, LOC124902769,
PRDM13, DOT1L, PLXDC1, ATP6V0D1-DT, ENSG00000205361, KCNK12, AKR1C3, KLHDC3, AL360270.3, HDAC1, TMEM80, SLC5A6, APBB3, ENSG00000205622, ENSG00000236442, B4GALT2, SUN2, PDE6B, ENSG00000282199, SLC32A1, MAN1A1, BSN-DT, HRH1, SLC45A4, ENSG00000258010,
LRRC75B, IFITM4P, RN7SL616P, TRIM41, MASTL, ENSG00000245156, ZNF836, LRRC8E, CLASRP, UBXN10, INAFM1, AC104564.2, ENSG00000223878, AC015727.1, FST, SRSF7, TMEM179, SERPINA5, RN7SL33P, ENSG00000279136, ZIC4, ZNF462, CRTC2, ATP4A, ENSG00000277500,
TPM2, PUF60, FBXO38, ENSG00000267174, MAPK12, AC005779.1, ZNF17, FKBP10, DHRS13, MLST8, HCG9, RN7SL187P, SYNGAP1, PABPN1L, ENSG00000263293, EIF1AXP2, PFDN6, ENSG00000279905, PPP2R1A, COL9A2, AC105219.3, UBE2QL1, BCORL1, ARRDC2, NDE1,
HPS1, MIR885, CXorf49C, ENSG00000260661, ENSG00000260469, AL031428.1, AC022784.2, SLC15A3, TMEM54, TMEM184A, AC009411.1, RBP5, TTC7B, RGL2, ENTREP2, ZBTB9, NUDC, MOXD1, DIS3L2, CD151, ENSG00000259053, LINC01988, AC008635.1, MXRA8, DNAAF3,
MGLL, ARHGEF10L, SNORA80A, KRTAP10-10, STK40, AL390866.1, ARAP3, PHYKPL, EEF1AKMT3, ENSG00000280429, ENSG00000259023, SIAH1, MTCO1P12, MED15, TRIM7, GLI1, SEC14L5, AC018695.6, FLNA, LIG1, PAPLN, ENSG00000224751, AC106744.1, MZB1, DAGLB,
ACBD4, ENSG00000267395, SIGLEC1, CHRNB2, AC090115.1, ATP10A-DT, BBIP1, ENSG00000254966, WNT1, R3HDML, ENSG00000261348, ENSG00000267179, MIR6786, AC010336.2, OLFM1, NUBP2, PPIP5K2, MICA, MIR3151, GPX3, PDGFD, VAC14, PPIAP51, KCTD19, ENSG00000250971,
ENSG00000249031, ENSG00000269388, MAGEA1, RASAL3, PPP1R1B, AC013451.2, ENSG00000267661, MMRN2, ENSG00000270177, LOC100130587, HSDL1, FGFR4, EXOSC10, RN7SL803P, AC087749.2, MTSS2, ENSG00000235848, PRKCG, AKR1D1, AC105105.3, NCS1, TUBG1, MIR6862-2, RPP40, WDR18,
GPR17, RHOBTB2-AS1, ENSG00000144455, ENSG00000254732, ENSG00000231086, SEC14L2, DVL3, CPAMD8, ABCC12, MIR4635, AC007193.1, NUP155, TNPO2, SLC2A8, RNF31, H1-8, MUC3A, PRR29-AS1, CNN2, CACNB1, TNFRSF1A, WNT10B, MAP4K1-AS1, ENSG00000279073, AP006623.1,
SNORD101, RPL18A, KLHDC7B-DT, AC021683.1, FCGR2A, PPP3R1, CLCF1, SLC22A7, CX3CR1, CBR3-AS1, CLEC16A, AC114321.1, UNC119B, PLA2G4C, ENSG00000233975, NANOS2, KIAA1671, WNK4, ENSG00000244649, TMPRSS12, TMEM277P, ZNF426, ZNF317, KRABD1, ENSG00000280388,
AC010761.4, AC007731.3, ENSG00000259162, AC078909.1, PLPP2, ACKR2, CFAP418-AS1, KLHDC4, AC010163.2, LOC124902453, PACC1, MYO19, LONP2, ZNF470-DT, CALB1, ENSG00000236790, AC006538.3, TAGAP-AS1, SPINDOC, INTS6L, SSR4, LINC01944, POLM, ENSG00000262539, CA5B,
TRPV6, RGR, MVP, NAPSA, LOC105374796, AC104667.1, LINC02716, TBX5, ENSG00000282024, ENSG00000197912, JDP2, TINCR, MYOD1, NAALADL2, RDH12, PEAK1, FEZF2, ITM2C, AL365181.1, SPOPL, LOC105371574, DNAJB8-AS1, NIFK, ATG16L2, GALNT13,
SPOP, TERF2, GPR63, ENSG00000275001, AQP6, MYOCD, LOC105377203, ZZEF1, KLHL20, PGCKA1, NEIL1, KCNH5, LDLRAD2, NONO, ENSG00000214546, GFPT2, DPF2, LRCH4, LMBR1L, VAV1, ENSG00000253930, MDC1, EPHB6, HOXD13, ENSG00000279152,
MIR7150, SORT1, MOSMO, ENSG00000246982, LINC01264, ABHD13, LPO, PIK3CD, ENSG00000226756, ZNF827, PCYT2, DCST2, PHLDA3, DRC5, ENG, AZIN2, GLYATL1-AS1, HMGB1P32, CRACR2B, SP100, AWAT2, NT5C2, FBXL19, RAB30, TGM4,
TPRKBP2, CRYBG1, LOC105377155, CDKL2, ARPP21, ENSG00000180019, ENSG00000240338, ENSG00000278997, ZNF252P, ERF, GUCA1A, AC011498.2, PROCA1, PUM2, ENSG00000267518, PRR14, TRAPPC9, CSMD2, ENSG00000254388, GNB5, HEBP1, CYP4A44P, ENSG00000270393, ENSG00000280078, PRKCE,
RAB5C, AGAP2, ENSG00000279023, ENSG00000267764, KDM6B, ENSG00000279035, GZF1, LRRC47, RNA5SP75, AC087463.4, SLC44A3-AS1, ENSG00000228340, BLTP3B-DT, BCAT1, H1-9P, ACSBG1, KAZN, KANK2, TRBV7-3, ATP5IF1, KCND2, PTPRE, LNCTAM34A, GFRA4, HSPB2-C11orf52,
LOC389602, LHFPL7, RAB37, PSME2, CHPT1, AP2A1, LOC124900221, ATOX1, LINC01951, CYP4F26P, DNAJB6P4, CDK5RAP3, ENSG00000184012, MINCR, HPSE, TAGLN, LRP1, ENSG00000278050, LCK, ZSCAN16-AS1, PTGIS, HSPBP1, WDR25, MIR6882, POLR2M,
TRPM8, CYP4X1, ST3GAL4, CDC37, ARHGAP28, MT-TE, ENSG00000253126, AC008738.5, PTK2B, ZNF341-AS1, CRYM, FLYWCH1, RPH3AL-AS1, KCNJ14, SEZ6L2, FAM117A, ENSG00000236094, PPP1R11, ANKS3, MIR496, ENSG00000282502, ECI2, MDP1, ZNF503-AS2, ENSG00000268157,
KRT18, DNASE1, LHX9, LMO4, EHBP1L1, REXO1, RNA5SP488, TAT-AS1, SLC5A11, IGSF9B, ENSG00000262067, ACAP2, SZT2-AS1, PKD2L1, S100A11, ENSG00000219039, AC005823.1, BCS1L, RFX5, CASP7, LYSMD4, ATP1A2, MIR153-1, PSMB5, ZNF181,
SPATC1, ATN1, MIR130AHG, ATL2, CD101-AS1, KIAA2012, BCAM, FHL1P1, GGA3, KCNC3, EVPL, NRIP1, DMTN, POU2F2, LINC02519, ENSG00000279703, MIR5189, IGLVI-68, LOC100420205, MAN2B1, ENSG00000228966, PRCD, AKNAD1, BOD1L1, COL7A1,
CES1, AEBP1, SNRPA1, ENSG00000258425, LRRC51, RAB36, C12orf60, CALY, MNT, MCF2L, TMEM139, APOBEC3D, ENSG00000280287, DNAJB2, ENSG00000214578, MAPT, MSI2, AP006547.1, ENSG00000233713, COL5A3, EMX1, SOX14, LINC02622, TKTL2, RELA,
SLC1A2, CD300LD, ZNF99, RNA5SP74, C7orf33, SNORD116-5, DHX16, ENSG00000159239, ENSG00000269755, ENSG00000257137, PWWP3A, AL390816.2, LAX1, AC087439.2, MIR663B, AC234917.1, OR5BA1P, ITIH1, CTDNEP1, RNY3P12, PROP1, ARHGEF1, GHSR, MIR670, ACAP1,
ENSG00000267630, ENSG00000232515, ERC2, RNA5SP195, OSTF1, PSG3, TNRC6A, AL365181.3, ACSS2, TNFRSF12A, PLEKHG3, KCNK1, SRSF2, ARHGEF7, SHISA5, SGIP1, IGLVV-58, ST3GAL3, HOMER3, WIPF1, CST9, CCR9, SLC1A5, RAB3B, ABHD17A,
ZNF518B, NKPD1, FCHSD2, FOXP3, AIDAP2, FOLR3, TCFL5, ESF1, HOXC6, CD81, COL9A1, ADAMTS9, STK32B, MAP3K6, RUNX1T1, NRL, ENSG00000269495, RNA5SP353, CHMP3, YIPF2, HOXB-AS1, ALK, BMP4, LINC00910, RASGRF1,
CLDN6, EIF4E3, ENPP7P10, CKM, C1QTNF6, CLDN15, WWP2, RNU6-513P, RPS12P20, MUC17, CHRNA7, CD44-DT, ENSG00000219186, EDA2R, ETFDH, MIR6088, ENSG00000256827, ZNF524, ENSG00000254455, AP001628.1, GOT1L1, AP003559.1, SP7, C12orf57, LINC00846,
CMTR1, KLHDC8A, TOR4A, ENSG00000266236, AL162391.1, FCHO1, PHACTR2, TMEM94, RABGGTB, SAXO3, TMEM131L, ENSG00000225053, BOP1, SF3A2, COPZ2, ENSG00000227857, SCUBE1-AS1, SOD3, AL445471.2, GJD3, ADAM23, ENSG00000231222, CPSF1, ENSG00000229468, C1QTNF5,
CRYBB1, L3MBTL4, TUBGCP4, RNU6-395P, PELP1, AC022098.2, SMIM33, AL136982.2, DHRS3, AC007795.1, HMGN1P19, IL4R, SMG6, CCDC69, IFT88, ENSG00000232725, TTC36-AS1, DRD2, AC093010.2, AP000721.2, ATP9A, F7, ANKRD13D, MAML2, WNT5A-AS1,
CILP, MYOF, ATP13A1, MMEL1-AS1, IL15RA, AL049612.1, POMGNT1, SLC35G6, NTF4, TRIL, TRPM1, BUB1B, MIR5587, ELAPOR1, TAL1, GSTM4, NDUFV1-DT, FPR1, RAMP2, SNORD115-20, MAPRE3-AS1, ANKRD28, ENSG00000176124, LOC105373411, AMH,
SFXN5, HCAR1, WDR46, ENSG00000279433, MTMR9LP, ENSG00000255507, STX1B, RNF24, AIM2, PIF1, ENSG00000224172, PLEKHG6, PHF23, MRPL46, SCAMP4, CREB3L3, NFKBIE, ENSG00000226803, ENSG00000269473, ZSCAN5B, AC004691.1, MC5R, LOC100533852, S100A4, SLC29A4,
MYL6B, MIR6750, ARHGAP40, RN7SL630P, AL360182.2, ELAVL4, ENSG00000133808, ENSG00000259839, MIR339, CCDC9, BTRC, PDE7B, TFR2, AC010551.3, EHD1, C19orf18, ENSG00000231933, FTHL17, TBX19, RIMS1, XRCC3, MARK3, ZNF207, MAP3K11, HCN3,
ENSG00000277129, PRSS3P1, CYC1, KLC1, EFL1, CAPN1, RCC1, HDLBP, NTN1, ENSG00000239203, UBAP2L, NRBP1, CELF6, DEAF1, ARHGAP4, AC005609.2, SNAP91, ENSG00000236936, AL034428.1, JAKMIP1, ENSG00000278983, ENSG00000178636, NCAM1, ENSG00000264772, ENSG00000279766,
TAFA3, MICAL3, SH3BP2, CIPC, AP001007.2, TAMM41, DEGS2, AF279873.3, RNA5SP132, AC021087.4, RBPMS, ENSG00000249516, AKAP8, CHI3L2, RPAP3, ZNF214, KIF2B, NFKBID, NSD1, DNAH2, STT3A, CTBP2, CDX2, PREB, AP003071.1,
CYP1A1, ASIC3, TIMM44, SFXN3, WEE1, SAMD12, RNU7-23P, TMEM161B-DT, NXNL2, IGLV3-21, ENSG00000249967, ENSG00000279387, SOX2, ITPR1, LOC124902542, ENSG00000274664, SNX17, NR2F1-AS1, STOM, GRHL3, FBXW5, IL17B, ENSG00000263809, RPS2P5, GTF3A,
DEF6, DUOXA2, RNVU1-23, LOC124902694, PGRMC2, ENSG00000246250, ADRB1, IQUB, BLOC1S2, AC005041.3, ENSG00000224295, ENSG00000261606, MYL6B-AS1, TAF4, STEAP3-AS1, ENSG00000227508, FAM163B, GDF2, IRF5, FZD6, ZNF276, AC011491.3, TSKU-AS1, BAZ1A-AS1, ENSG00000239881,
ENSG00000275942, SREBF2, KLHDC7A, AC010729.2, LINC01414, FEZF1-AS1, CADM4, ENSG00000232354, ACTL6A, KMT2E, ENSG00000249319, HDC, ANKRD11-DT, GBA2, AC009126.1, PPP3R2, ENSG00000267426, FOXO1, LOC100859919, PDXDC1, ENSG00000276003, GSEC, FAM216A, PANK2, ST3GAL6,
AL021391.1, IGLV3-12, LINC00906, WDR24, PROZ, SNCB, NELFCD, LOC124903523, PHF24, AC100835.1, MMP28, RUSF1-DT, CELSR3, CD63, C9orf152, HERC2, AP3B1, AMOT, ENSG00000216412, AVPR1B-DT, XIRP1, IL27, TLX2, ENSG00000250244, GDAP2,
HARS2, MASP1, ORMDL3, PTP4A3, AC007099.2, MIR6730, SLC9A4, CDC23, IFNAR2, AC006581.2, EIF1B, WNT5B, WBP1, HCG25, SSBP3, ENSG00000267583, MIR6165, ATP6V0C, STX10, LBHD1, F2RL1, ACSF2, POU5F1, ENSG00000251516, RPL21P7,
SMTNL2, OPA3, F11R, GCK, RAD54L, AC246787.2, NFE2L1, PPP2R5B, GSK3A, LOC400627, FBXL19-AS1, ENSG00000233098, TDRD10, DLL3, AC073389.1, STARD3, INSL6, ENSG00000215838, CNTROB, LOC124901582, MBTPS1, ARHGEF19, SDHAF1, DBT, ENTREP3,
KCNJ5, ENSG00000236911, SHARPIN, ENSG00000267082, CDHR2, SPDYE4, SSC5D, C1QTNF9, MIOX, MATN1, PGC, COXFA4L2, MMP11, RPL34P29, ENSG00000258114, ENSG00000236907, MED14, AC005162.2, HOXC-AS1, KAT2A, ENSG00000270673, PIK3R1, SNORD115-10, CAV3, SMTN,
AC113607.1, MAHAC, AL121910.1, TECPR1, AMPD2, UXS1, FRA10AC1, ENSG00000270149, GTPBP4, RUFY4, PTPN6, CACYBP, KCNJ5-AS1, MKNK1, JARID2, AL135818.1, MTARC2, PLA2G4F, RCVRN, MBD3, ENSG00000231702, PTGS1, DGAT2, AC110760.1, RRP12,
TSPAN3, SNX16, IL2RB, ARHGAP17, USH1C, OPALIN, REXO2, MIR1180, QSOX1, ENSG00000254887, ASPDH, C17orf58, MYO15B, AFTPH, PRKD2, RN7SKP216, ENSG00000267591, BECN1, TTLL12, C1orf226, LINC00941, MAPK13, CYP1B1-AS1, BAIAP3, ENSG00000211643,
C6orf163, LTBP2, SLC9A6, IGLC6, CLEC2L, ENSG00000227710, PEA15-AS1, MYLK2, SPATA13, PUS1, RAB8B, AC113615.1, TRIM35, AC012507.3, SIGLEC8, LOC124909425, CA9, COL4A2-AS2, LINC02142, ENSG00000231793, ADCYAP1, EPS8L3, ERBB4, CABP1, MAFA-AS1,
MGRN1, AC139530.1, SPATA2, AC016737.2, LMAN2L, HOXA5, AC009119.2, CST3, CDC45, CD101, ENSG00000226825, HTD2, RMI2, EPHB4, CCDC142, LINC02148, SMAD3, SERF2, RAB11FIP5, MIR3927, MLLT6, TPCN2, HPAT5, RNU6-24P, BCAT2,
LYRM1, UNKL-AS1, AL353811.1, SNORD116-17, YWHAE, FGFR1, MEAK7, ENSG00000279480, FRG1-DT, MAP4, MADD, AL358215.1, RIMS3, DLG4, ENSG00000283625, CNOT3, PARP10, ENSG00000254497, ZNF43, ENSG00000261821, FRG1FP, TMEM25, RPS6KL1, MYO9B, CAMLG,
LILRB1, ANKFN1, AL109614.1, SLC5A1, CBFA2T3, AC100775.1, UTRN, ENSG00000245552, AC090952.2, LAMB3, C1orf159, ARF5, CLIC1, PADI4, ASTL, ENSG00000280138, ENSG00000267532, LAMTOR5-AS1, BOD1, IGLC7, SNORD41, ENSG00000280671, LINC01315, LINC01353, MIR5699,
NCKIPSD, KRTCAP2, MIR6766, COQ8B, GLB1L3, RTN4R, CELF3, SNORD115-33, DOK4, SLIT1, CST2, IGHD3-10, PLA2G6, LMAN1L, ZNF687, TRAJ23, SND1, GSDMD, SRCIN1, PPP1CA, RCL1, CHRD, ZDHHC1, ARHGEF17, RPL6P17,
MRPL2, WWC1, MDGA1, TRIM56, AC018521.4, LOC101927657, SESN2, THUMPD3, WDR53, IDO1, TRAPPC4, PPP1R3F, THEMIS2, PEPD, LOC100132172, NKG7, ACTL7B, PTGES3, MIR6768, PSMD2, EBAG9, LOC105371279, LAMA5, AC010333.1, PKN1,
TTLL5, ENSG00000257477, PIGL, UBA2, DDX27, CES4A, RNU6-152P, ENSG00000214433, ENSG00000250618, SH2D2A, SPTAN1, TNFSF8, RPS21P1, KRTAP13-3, RGS7BP, ZNF281, USP49, NR4A1, CERK, LDAF1, NUDT5, IL19, ENSG00000222439, IHH, TINAGL1,
AC093802.2, TFF3, RHBDF1, LOC101928596, PIGP, SLC66A1, ELMO2, AL451074.5, GTF2IP15, PHLDB3, TLE4, GRAMD1A, SPRED3, NUDT9, CPT1B, IGLVI-42, OLMALINC, TIGD1, SEPTIN5, ENSG00000269130, ENSG00000240180, SEL1L, FRMD4A, MIR6880, AC011445.2,
ENSG00000230400, CRISPLD2, SMIM32, PCDH12, LOC100420930, HMGN1P10, SLC30A2, SLC26A10P, AL121894.2, GSAP, OLFML2B, MC1R, SARS1, FSCN1, C16orf89, SCARF1, FADS3, NR0B2, MIR6769B, NME9, AL121906.1, UNC13D, LOC101929698, KCNN1, MIR585,
VWA7, AGRN, CCL17, PIAS1, SAMD11, LOC102723536, ENSG00000176912, TNFRSF14, NEAT1, VTRNA2-2P, FGF11, RTKN, GPR155, LOC124903372, ENSG00000281676, PALM3, RAB8A, BRD3OS, KIF12, CAMK1, ENSG00000248222, MAG, VN2R9P, CYP4F11, LINC02167,
FRG1CP, SNHG21, NPR2, LINC02487, MIR6722, TCN2, NCDN, MICA-AS1, ITSN1, IFITM10, EDC3, MPC1L, CAPN9-AS1, LILRB4, ANKRD34B, CARD11, NAV2, ENSG00000234896, AGK, ENSG00000269711, RPAP1, ADGRG1, MAST3, ENSG00000237669, DRC3,
FYTTD1, AMPD3, PPIAP56, FAM20C, RPS6KA2-IT1, RPL28, MT4, NHSL2, ENSG00000274798, BRWD1, AC015961.1, ZNF283, NPPA-AS1, LINC00460, NACC2, LARGE1, SEMA3G, PRAP1, HS3ST4, CUTA, FAM8A1, SIGLEC9, POMT2, AC103858.2, PRMT1,
MIR320A, SH3RF2, ASB10, PSMB10, ATP5MC1, COL8A1, GCFC2, DENND3-AS1, LCAT, IL32, USP41P, ARHGAP29-AS1, CTNND1, MIR379, AFAP1L2, NFE2L1-DT, TSPYL2, EML6, MIR4274, BTBD19, SOX6, PIAS4, AL157904.1, VPS45, ENSG00000280225,
XAGE3, GAPDHS, SLC27A5, LINC01962, PEX5, DENND2D, ENSG00000250316, TREH, ZFP30, TACC1, LINC01932, ENSG00000280338, SPTSSB, RPL31P56, SMCO2, TP53AIP1, ZNF304, COL1A2, IL21R, PAX1, ENSG00000258380, BLM, KLK15, TRBV7-6, CNOT12,
ENSG00000255326, ENSG00000253364, RIPPLY1, ERVW-1, KBTBD6-DT, EMILIN1, FSCN3, PIEZO1, CNTNAP1, LOC107985579, ENSG00000281348, LONRF3, SRF, PALM, TPRX1, ACTN2, RPS16, TSPAN33, CRYBA4, MPND, LOC107984918, TLN1, PDLIM2, RHOC, HNRNPA1
